PMC5242532 F1
Homo sapiens, Enrichr library PFOCR Pathways 2023

Study: PMC5242532
Set type: genes read from a pathway figure of a published paper
Resource: https://pfocr.wikipathways.org/

Genes (17):
SMAD5 SAV1 AJUBA TP53BP2 TAFAZZIN RASSF6 PARD3 TRP53BP2 CD44 LATS1 TJP2 FAT4 LATS2 SMAD4 SMAD1 AMOT CRB1
